# phosphate ion transport

Organism: Caenorhabditis elegans
Source: Gene Ontology annotations
Aspect: biological process
Evidence codes: IEA electronic annotation

The directed movement of phosphate ions into, out of or within a cell, or between cells, by means of some agent such as a transporter or pore.

Genes annotated directly: involved in, IEA (6):
- pitr-5 (Phosphate transporter)
- pitr-4 (Phosphate transporter)
- pitr-1 (Phosphate transporter)
- pitr-6 (Phosphate transporter)
- pitr-2 (Phosphate transporter)
- pitr-3 (Phosphate transporter)

Further genes annotated to more specific terms (9):
- C33F10.12 (Phosphate carrier protein, mitochondrial)
- T05F1.8 (Phosphate carrier protein, mitochondrial)
- Y39A1A.22 (Xenotropic and polytropic retrovirus receptor 1 homolog)
- ZK563.2 (Sodium-dependent phosphate transport protein 2B)
- slc-25A10 (Mitochondrial dicarboxylate carrier)
- F01G4.6 (Phosphate carrier protein, mitochondrial)
- F47B8.10 (Major facilitator superfamily (MFS) profile domain-containing protein)
- C42C1.19 (MFS domain-containing protein;Major facilitator superfamily (MFS) profile domain-containing protein)
- C14C10.1 (Phosphate carrier protein, mitochondrial)

Identifier: GO:0006817
Parent terms: is a inorganic anion transport
Child terms with annotated genes: phosphate ion transmembrane transport (14); sodium-dependent phosphate transport (1)
